Transcription factor: MSANTD1 (Myb/SANT DNA binding domain containing 1)
Species: Homo sapiens
Database: ChEA3 tissue library, retina
Content: genes co-expressed with the factor in samples of this tissue

Co-expressed genes (300):
ZNF859P, AKR7L, WDR97, HDAC1P2, RP11-617J18.1, CATIP, AC008914.1, RP11-497H16.7, FAM9C, RP11-483G21.3, CHST5, AC104304.4, AL365202.1, OAZ3, GPR21, RP11-484L7.1, ZNF620, LDHAL6A, AC008686.1, CCDC38, GVQW1, KLRG1, PCDHA9, SLC5A9, RP11-124D2.7,
AC010886.2, ECT2L, BNIP3P28, GSTT4, RP11-820K3.3, ZPBP2, RP11-453N18.1, FER1L5, RP5-994D16.11, ACSBG1, RP11-648O15.1, AFG1L, PKD2L2, AC000367.1, PRDM14, NDUFA5P2, ZNF786, ARHGEF38, USP17L7, CEP164P1, MSS51, FAM151B, ABCG5, CTD-3006G17.2, TSSC2,
GLP1R, CLEC3A, GTF2IP11, PCDHGA8, AC138517.6, ART4, SLC60A2, DEPDC4, SLC25A34, ENPP7P8, RP11-333E13.4, LRRC10, RP11-157K17.5, ACSM6, PABPC1P11, DUSP19, GJD4, VWA5B1, ESYT3, CTD-2349B8.1, CLDN18, IL5RA, ABHD1, BIN2P1, POU5F2,
CELP, ZNF90P1, C6orf163, TMPRSS12, PTPRVP, PRH2, DRC12, AC007040.11, CFAP74, METTL21EP, GS1-124K5.2, LCN15, MTPAP, RP11-99A14.1, ESR2, LRRD1, XKR5, IZUMO1, C12orf56, XKR6, UBE3D, SPATA1, AKAP19, PLG, C9orf85,
WTAPP1, RSPH10B, AP000641.1, GGNBP1, FBXW12, RP11-484L7.2, ZNF273, BCL2L14, RP11-503N18.5, RP11-444E17.6, MTCYBP14, RP11-680E19.1, ATP6V1G1P7, HMGN1P10, CTD-2206N4.4, RP11-214K3.5, TEDDM1, LRRC19, NDUFAF6, BMS1P4, TERB2, SFXN2, MFSD2B, RP11-762H8.2, ZBP1,
OR10AE1P, ANKRD45, INSL6, TIMM23B, METTL6, LIN28A, OR2AK2, GPR83, KIN, MTCO3P21, RPL23AP53, SMIM8, EFCAB10, AVIL, ABHD18, RP11-64D22.1, STKLD1, NUCLEOLINP1, AP003068.18, IRGM, PRDM9, LILRA2, RP11-507M3.1, DYDC2, ADH6,
AGBL3, ADAT2, AC010980.2, DLEC1, RP11-308D16.2, RP11-114M5.1, RP11-162G10.1, SLC22A20P, ZNF619, TSEN2, MGAT4EP, APOF, USP26, RHD, SPRYD4, GBP6, CTD-2369P2.10, SYNPO2L, CTD-2651B20.5, SHPRH, KLLN, RP11-480I12.9, ANKUB1, AC009967.3, RP11-203I2.2,
RP11-613M10.9, NEK5, MKRN2OS, AC136289.1, TRNT1, HSD17B13, MTHFD2L, GUSBP2, ITPRIPL1, RNF222, GLYATL1P1, ZBTB16, RP11-445J14.1, ACBD7, DCD, NCMAP, CD6, CYP1A2, PMCHL2, PTGIR, RP11-175B9.2, KLB, PRAM1, MORF4L1P1, UQCRHL,
CARINH, AFG2A, GTSF1, MTND2P5, AICDA, ZFP42, ABCB4, CC2D2B, UGT2A1, ABC7-42418200C9.1, EBLN2, ZC3H12D, RP11-551L14.4, TEX35, ZNF891, AMD1P4, ATP6AP1L, CEP162, RP11-310N16.1, LDHC, RP11-111M22.2, STK31, CASP16P, RP11-848G14.5, TTC16,
RP11-849H4.2, SLC22A25, PMCHL1, RP11-229P13.2, FFAR2, SERPINA10, SCRG1, XKR4, GTF2IP12, GPR132, GUSBP5, TAS2R4, METTL8, DCDC2B, MORN1, LAX1, SUCLG2P4, CFL1P1, MCPH1, METTL2B, TECRL, RP11-173G21.1, RP11-15G8.1, CATSPERB, FABP2,
ZSCAN4, AGGF1P8, KCNMB3, AC027612.3, SAMD3, AC009474.1, RPS20P22, RP11-1023L17.1, F2RL3, GCM1, CDCA4P1, TAS2R30, TM4SF20, R3HDM2P1, ENPP6, GTF2IRD2, RP11-2I17.1, KHDC1, DDX50P1, DFFB, RP11-491H9.3, AP004289.1, OR7E89P, GS1-115G20.2, PCBD2,
MARVELD3, TTLL11, DUSP28, RP11-58E21.1, OR2L6P, NME6, SPMIP5, SAYSD1, ERN2, RP11-753G20.2, TAFA2, IARS2P1, TRIM73, ZBTB25, IBA57, DNAH12, HTR3B, RASEF, SYCP1, ADAM7, ZBTB8A, FLG2, HMGB3P14, AC002429.5, ASPA
